# taurine:sodium symporter activity

Organism: Rattus norvegicus
Source: Gene Ontology annotations
Aspect: molecular function
Evidence codes: IBA biological aspect of ancestor; IDA direct assay; IEA electronic annotation; IMP mutant phenotype; ISO sequence orthology

Enables the transfer of a solute or solutes from one side of a membrane to the other according to the reaction: taurine(out) + Na+(out) = taurine(in) + Na+(in).

Genes annotated directly (3):
- Slc6a11 (solute carrier family 6 member 11): enables, IEA; ISO
- Slc6a13 (solute carrier family 6 member 13): enables, IMP (part of hepatocyte; has target start location external side of plasma membrane; has target end location cytoplasmic side of plasma membrane) PMID:22678999; IDA PMID:22896705; IEA; ISO
- Slc6a6 (solute carrier family 6 member 6): enables, IDA PMID:1435737; IDA PMID:18501699; IDA (has target start location external side of plasma membrane; has target end location cytoplasmic side of plasma membrane) PMID:18501699; IDA PMID:22896705; 3 more

Identifier: GO:0005369
Parent terms: is a organic acid:sodium symporter activity; is a taurine transmembrane transporter activity
